Organism: Homo sapiens
Source: Harmonizome dataset HMDB Metabolites of Enzymes
Set type: metabolite
Association: protein-metabolite associations by manual literature curation
Measurement: association by literature curation

Genes (77):
APOA5 PLA2G4F PEBP1 PLTP PLA2G1B PITPNM3 PLA2G2A ATP10B PITPNB CEPT1 CHPT1 ATP8B1 PLA2G2F ATP8B2 PLA2G12B PLB1 PCYT1A ATP10D MOGAT2 PLA2G6 PITPNA PLSCR4 PEBP4 PLA2G2E PEMT
LYPLA2 PNPLA6 PLD1 CLC SGMS2 PLD4 PLSCR1 PLA2G4C PLA2G4A PLCD3 ATP8A1 PLA2G12A PLSCR5 BDH1 ATP9A PITPNM1 PLD2 ATP11C PCYT1B LPCAT3 PLA2G4E PITPNM2 LYPLA1 ATP8B3 PCTP
ARFGAP1 LPCAT2 PLSCR3 LCAT ATP11B PLA2G15 PLA2G3 ABCB4 ATP11A PTDSS1 SGMS1 ATP8B4 PLA2G4B ATP8A2 PLSCR2 PLD6 ATP10A PLA2G2D CHKA PLD3 PLA2G10 PLA2G5 PLA2G2C PLA2G4D LRAT
SCGB1A1 LPCAT1

Set: PC(22:6(4Z,7Z,10Z,13Z,16Z,19Z)/22:5(7Z,10Z,13Z,16Z,19Z))
Link: http://www.hmdb.ca/metabolites/HMDB08747
